Organism: Bos taurus
Source: Gene Ontology annotations
Aspect: biological process
Evidence codes: IEA electronic annotation

Genes annotated directly (1):
- TMEM9 (transmembrane protein 9): involved in, IEA

Further genes annotated to more specific terms (8):
- ALDOB (aldolase, fructose-bisphosphate B)
- ATP6V1B1 (ATPase H+ transporting V1 subunit B1)
- DMXL1 (Dmx like 1)
- LOC614882 (coiled-coil domain-containing protein 115)
- TM9SF4 (transmembrane 9 superfamily member 4)
- VMA12
- VMA21
- VMA22

GO term: proton-transporting V-type ATPase complex assembly
The aggregation, arrangement and bonding together of a proton-transporting V-type ATPase complex, proton-transporting two-sector ATPase complex that couples ATP hydrolysis to the transport of protons across a concentration gradient.
Identifier: GO:0070070
Parent terms: is a proton-transporting two-sector ATPase complex assembly
Child terms with annotated genes: vacuolar proton-transporting V-type ATPase complex assembly (8)
